intellectual developmental disorder with short stature and behavioral abnormalities
Xenopus laevis, Alliance of Genome Resources disease annotations

A syndrome characterized by intellectual disability, global developmental delay, short stature, aphasia, and hypotonia that has material basis in homozygous or compound heterozygous mutation in the IQSEC1 gene on chromosome 3p25.2-p25.1.

Identifier: DOID:0111674
Synonyms: IDDSSBA
Parent terms: is a autosomal recessive disease; is a intellectual disability; is a syndrome; is a Dwarfism
Evidence codes: IEA electronic annotation

Associated genes (2):
- iqsec1.L (IQ motif and Sec7 domain 1 L homeolog): implicated via orthology, IEA based on IQSEC1 (Hsa)
- iqsec1.S (IQ motif and Sec7 domain 1 S homeolog): implicated via orthology, IEA based on IQSEC1 (Hsa)
